Gene-disease associations from all sources, text mining included, DisGeNET
Organism: Homo sapiens

Chronic obstructive pulmonary disease exacerbation: CRP, MUC1, SIGLEC14
Chronic osteoarthritis: MMP3, SDHD
Chronic otitis: TLR2, TLR4
Chronic pain following trauma: MIR320A
Chronic peptic ulcer: KRT18
Chronic plaque-like oral candidiasis: ABCB6
Chronic pneumonia: TLR4
Chronic pneumonitis of infancy: SFTPC
Chronic post-thoracotomy pain: WNT5A, WNT3A
Chronic post-thoracotomy pain syndrome: TAC1
Chronic post-traumatic headache: PTH
Chronic progressive chorea: NKX2-1, CACNA2D2
Chronic proliferative glomerulonephritis: IFNG
Chronic prurigo: TAC1, TACR1
Chronic psychosis: ARSA, DRD4
Chronic pulmonary aspergillosis: IFNG
Chronic pulmonary heart disease: CFTR, MIR200B
Chronic pulmonary insufficiency of prematurity: SCGB1A1
Chronic pyelonephritis: ITGA2
Chronic respiratory failure: COPD, COX1, PTGS1, SI, MGAM
Chronic respiratory insufficiency: ABCA3, SFTPC
Chronic rheumatic heart disease: HLA-B, FCN2, HLA-A, MBL2, MASP2
Chronic rhinitis due to narrow nasal airway: TNFSF11
Chronic sciatica: SMUG1
Chronic sclerosing sialadenitis: SMUG1
Chronic sensorineural polyneuropathy: ARSI
Chronic sialadenitis: IFNG, LCN2, TNF
Chronic sialoadenitis: IL18
Chronic sinus disease: NELFCD
Chronic stable plaque psoriasis: CYP1A1, CYP1B1, EPHX1, GSTM1, UGT1A1
Chronic synovitis: CDH11, HLA-B, PGF, TNF
Chronic tension-type headache: SLC6A4, COMT, IL1B, IL18
Chronic thrombocytopenia: THPO
Chronic thyroiditis: TG, TGFB1
Chronic tophaceous gout: ABCG2
Chronic total occlusion of coronary artery: PTN
Chronic ulcer of lower extremity: FN1, TNF, VEGFA
Chronic ulcerative proctitis: ARSA, ICAM1, TNF
Chronic ulcerative stomatitis: TP63, RPE65, UVRAG, CKAP4, TP53
Chronic uremia: ACE, NPM1, S100A1, S100B, FGF23
